Organism: Homo sapiens
Source: Gene Ontology annotations
Aspect: biological process
Evidence codes: IBA biological aspect of ancestor

Genes annotated directly (1):
- DEGS2 (delta 4-desaturase, sphingolipid 2): involved in, IBA

GO term: sphinganine metabolic process
The chemical reactions and pathways involving sphinganine, D-erythro-2-amino-1,3-octadecanediol.
Identifier: GO:0006667
Synonyms: dihydrosphingosine metabolic process; dihydrosphingosine metabolism; sphinganine metabolism
Parent terms: is a diol metabolic process; is a sphingoid metabolic process
